# klc-2

Organism: Caenorhabditis elegans
Source: WormEnrichr library PPI Hubs BioGRID 2018
Set type: interaction partners of the named gene

Genes (21):
- eif-2gamma (protein-synthesizing GTPase)
- kca-1 (Kinesin Cargo Adaptor)
- F28E10.1 (BZIP_Maf domain-containing protein;Flocculation protein FLO11-like;IF rod domain-containing protein;Muscle M-line assembly protein unc-89;Titin;Titin-like;Transposase)
- swsn-9 (Bromo domain-containing protein)
- rnf-1 (RING-type domain-containing protein)
- F46C5.9 (WD_REPEATS_REGION domain-containing protein)
- klc-2 (Kinesin light chain)
- tald-1 (Transaldolase)
- pqn-52 (DUF1080 domain-containing protein)
- kin-35 (Protein kinase domain-containing protein)
- C32E8.1 (RING-type domain-containing protein)
- C17E4.2 (Cilia- and flagella-associated protein 157)
- rpl-7 (Large ribosomal subunit protein uL30)
- unc-16 (JNK-interacting protein)
- Y18D10A.11 (Dynein regulatory complex subunit 4)
- T10B11.6 (Transmembrane protein 53)
- rga-1 (Rho GTPase-activating protein 68F;Rho-GAP domain-containing protein)
- cpr-1 (Gut-specific cysteine proteinase)
- csn-5 (COP9 signalosome complex subunit 5)
- unc-116 (Kinesin heavy chain)
- dli-1 (Dynein light intermediate chain)
